Organism: Schizosaccharomyces pombe
Source: PomBase single-locus phenotype annotations

Genes whose perturbation gives this phenotype (2):
- rad51 (RecA family recombinase RAD51): rad51delta (deletion, reporter gene assay) PMID:17304215
- rad57 (DNA recombination mediator, RecA family ATPase Rad57/Rhp57): rad57delta (deletion, reporter gene assay) PMID:17304215

Phenotype: abolished crossover
A DNA recombination phenotype observed in the vegetative growth phase of the life cycle in which reciprocal DNA recombination does not occur.
Identifier: FYPO:0000181
Synonyms: crossover abolished; crossover abolished during vegetative growth; DNA recombination defects, crossover, abolished
Parent terms: is a abnormal DNA recombination during vegetative growth
